Disease: Blast Crisis
Species: Rattus norvegicus
Database: Rat Genome Database disease ontology annotations
Description: An advanced phase of chronic myelogenous leukemia, characterized by a rapid increase in the proportion of immature white blood cells (blasts) in the blood and bone marrow to greater than 30%.
Identifier: DOID:9002473
Synonyms: Blast Crises; Blast Phase; BLAST PHASE CHRONIC MYELOGENOUS LEUKEMIA, BCR-ABL1 POSITIVE; Blast Phases
Parent terms: is a chronic myeloid leukemia; is a Neoplastic Cell Transformation
Evidence codes: ISO sequence orthology

Genes annotated directly (6):
- Esr2 (estrogen receptor 2): ISO PMID:12740446
- Aicda (activation-induced cytidine deaminase): ISO from CTD PMID:21570118
- Hmox1 (heme oxygenase 1): ISO PMID:22139798
- Tcn2 (transcobalamin 2): ISO PMID:1059479
- Mir150 (microRNA 150): ISO PMID:21501493
- Bcr (BCR activator of RhoGEF and GTPase): ISO from CTD PMID:21570118
